Disease: retinal dystrophy with leukodystrophy
Species: Caenorhabditis elegans
Database: Alliance of Genome Resources disease annotations
Description: A peroxisomal disease that is characterized by a peroxisomal enzyme deficiency caused by impaired very long chain fatty acid (VLCFA) metabolism and that has material basis in homozygous mutation in the ACBD5 gene on chromosome 10p12.
Identifier: DOID:0080946
Synonyms: ACBD5 deficiency; RDLKD
Parent terms: is a autosomal recessive disease; is a leukodystrophy; is a retinal disease; is a peroxisomal disease
Evidence codes: IEA electronic annotation

Associated genes (3):
- acbp-4 (ACB domain-containing protein): implicated via orthology, IEA based on ACBD5 (Hsa), Acbd5 (Mmu)
- acbp-3 (Acyl-CoA-binding protein homolog 3): implicated via orthology, IEA based on ACBD5 (Hsa), Acbd5 (Mmu)
- maa-1 (ACB domain-containing protein): implicated via orthology, IEA based on Acbd5 (Mmu)
